Salt craving
Homo sapiens, Human Phenotype Ontology gene annotations

Hypersalivation, also known as salt craving, refers to an excessive desire to consume salt (sodium chloride) or salty foods.

Identifier: HP:0030083
Parent terms: is a Abnormal eating behavior

Genes with this phenotype in their diseases (3):
- KCNJ10 (potassium inwardly rectifying channel subfamily J member 10): EAST syndrome (ORPHA:199343, very frequent); EAST syndrome (OMIM:612780)
- SLC12A3 (solute carrier family 12 member 3): Gitelman syndrome (OMIM:263800); Gitelman syndrome (ORPHA:358, occasional)
- CLCNKB (chloride voltage-gated channel Kb): Gitelman syndrome (ORPHA:358, occasional)
